Hiatal Hernia
Homo sapiens, Enrichr library GeDiPNet 2023

Set type: genes associated with a disease
Resource: http://gedipnet.bicnirrh.res.in/

Genes (31):
TUBB6, ADAMTS2, NIPBL, SMARCB1, ATP7A, TPRKB, GLRA1, TCF4, OSGEP, GPHN, NUP133, PORCN, CHST14, TNXB, SLC2A10, SPECC1L, PTCH1, AFG3L2, COL5A2, GLRB, ATAD1, COL1A1, ALDH18A1, WDR4, WDR73,
TGFB3, SLC6A5, NUP107, LAGE3, COL5A1, TP53RK
